Organism: Canis lupus familiaris
Source: Gene Ontology annotations
Aspect: molecular function
Evidence codes: IBA biological aspect of ancestor; IEA electronic annotation

Genes annotated directly (2):
- GJA5: enables, IEA
- GJB4: enables, IEA; IBA

Genes annotated directly: enables, IBA; IEA (20):
A0A8I3MI75 A0A8I3PLU2 GJA1 GJA10 GJA3 GJA4 GJA8 GJA9 GJB1 GJB2 GJB3 GJB5 GJB6 GJB7 GJC1 GJC2 GJC3 GJD2 GJE1 LOC119868825

Further genes annotated to more specific terms (1):
- PANX3 (pannexin 3)

GO term: gap junction channel activity
A wide pore channel activity that enables a direct cytoplasmic connection from one cell to an adjacent cell. The gap junction can pass large solutes as well as electrical signals between cells. Gap junctions consist of two gap junction hemi-channels, or connexons, one contributed by each membrane through which the gap junction passes.
Identifier: GO:0005243
Synonyms: innexin channel activity
Parent terms: is a wide pore channel activity
Child terms with annotated genes: gap junction hemi-channel activity (4); gap junction channel activity involved in cell communication by electrical coupling (6)
